# neuroblast NB3-5

Organism: Drosophila melanogaster
Source: FlyBase phenotype annotations (phenotypic class, or the anatomical structure affected)

Neuroblast that delaminates at stage 1 in the interior-most row of the lateral column (Hartenstein and Campos-Ortega, 1984), and generates a diverse array of cell types including motorneurons, intersegmental interneurons, local interneurons, glial cells and sometimes a PNS sub-clone. In the embryo, one of these cells can be found in each hemisegment from S1-A10 (Birkholz et al., 2013; Urbach et al., 2016). In the larva, it resumes proliferation in all thoracic segments, and anterior (A1-A7) abdominal segments (Lacin and Truman, 2016). The neurons that develop from this neuroblast after larval hatching form postembryonic lineage 9.

Genes whose perturbation gives this phenotype (2):
- SoxN (SoxNeuro): SoxN<U6-35> PMID:12183374; SoxN<GA1192> PMID:12183372
- slp1 (sloppy paired 1): slp1<hs.PC> PMID:10631185

Further genes annotated to more specific terms (1):
mud

Identifier: FBbt:00001375
Synonyms: dorsolateral neuroblast; lineage 9 neuroblast; lineage NB3-5 neuroblast; NB 9; neuroblast 9; neuroblast dl
Parent terms: is a stage 1 neuroblast; is a segmentally-repeated neuroblast
Child terms with annotated genes: abdominal neuroblast NB3-5 (1)
